TAOK3 (TAO kinase 3)
Homo sapiens, KEA3, mentha library

Content: binding partners from mentha

Interacting proteins (9):
- CTR9 (CTR9 component of Paf1/RNA polymerase II complex)
- ERN1 (endoplasmic reticulum to nucleus signaling 1)
- ATF7 (activating transcription factor 7)
- ATM (ATM serine/threonine kinase)
- TRAF2 (TNF receptor associated factor 2)
- HSP90AA1 (heat shock protein 90 alpha family class A member 1)
- HSP90AB1 (heat shock protein 90 alpha family class B member 1)
- SMURF1 (SMAD specific E3 ubiquitin protein ligase 1)
- LRRK2 (leucine rich repeat kinase 2)
